# positive regulation of isotype switching (GO:0045830)

Organism: Mus musculus
Source: miEAA, GO Annotations indirect mature

microRNAs (31):
mmu-miR-122-5p, mmu-miR-363-5p, mmu-miR-297a-5p, mmu-miR-10a-5p, mmu-miR-19b-3p, mmu-miR-665-3p, mmu-miR-298-5p, mmu-miR-1199-5p, mmu-miR-466l-5p, mmu-miR-706, mmu-miR-301b-3p, mmu-miR-466i-5p, mmu-miR-3475-3p, mmu-miR-5135, mmu-miR-5114, mmu-miR-5133, mmu-miR-1195, mmu-miR-876-5p, mmu-miR-546, mmu-miR-3082-5p, mmu-miR-709, mmu-miR-10b-5p, mmu-miR-339-5p, mmu-miR-223-3p, mmu-miR-3961,
mmu-miR-541-5p, mmu-miR-466k, mmu-miR-804, mmu-miR-466d-5p, mmu-miR-136-5p, mmu-miR-3089-5p
